# cellular response to stress

Organism: Canis lupus familiaris
Source: Gene Ontology annotations
Aspect: biological process
Further genes annotated only to more specific terms: 996
Evidence codes: IEA electronic annotation

Any process that results in a change in state or activity of a cell (in terms of movement, secretion, enzyme production, gene expression, etc.) as a result of a stimulus indicating the organism is under stress. The stress is usually, but not necessarily, exogenous (e.g. temperature, humidity, ionizing radiation).

Genes annotated directly: involved in, IEA (30):
A0A8I3N0Y4, A0A8I3NHE7, A0A8I3NJR8, A0A8I3NP28, A0A8I3NXE5, A0A8I3QT53, A0A8I3S5X5, ATM, BAX, BID, CHEK2, DELE1, KAT5, MAP2K4, MAP3K15, MAP3K5, MAP3K6, OMA1, PARK7, PRDX1, PRDX2, PRDX3, PRDX4, PRKAA1, REL,
RELA, RELB, STUB1, TRIM32, ULK1

Identifier: GO:0033554
Parent terms: is a response to stress; is a cellular response to stimulus
Child terms with annotated genes: DNA damage response (538); cellular response to starvation (98); regulation of mRNA stability involved in response to stress (1); stress-activated protein kinase signaling cascade (10); neuron projection regeneration (5); cellular response to heat (27); response to endoplasmic reticulum stress (175); cellular response to topologically incorrect protein (64); DNA protection (6); regulation of translation in response to stress (6); cellular response to chemical stress (139); cellular response to cold (4); cellular detoxification of nitrogen compound (1); cellular response to hypoxia (46); cellular response to fluid shear stress (9); cellular response to sterol depletion (6); cellular senescence (18); cellular stress response to acid chemical (1); response to mitochondrial depolarisation (3); integrated stress response signaling (12); GDF15-GFRAL signaling pathway (2); stress-induced mitochondrial fusion (1)
